Organism: Homo sapiens
Source: Harmonizome dataset GO Biological Process Annotations 2023
Set type: biological process
Association: gene-biological process associations from curated gene annotations
Measurement: association by literature curation

Genes (53):
ATM, ATR, BABAM2, BARD1, BLM, BRCA1, BRCA2, CDKN1A, CLOCK, CNOT12, CRYAB, DEPDC1B, ECT2, EEF1D, ERCC4, FIGNL1, GADD45A, GRB2, HRAS, HSF1, HUS1, IFI16, INO80, INTS7, KDM1A,
KDM4D, LIG4, MAP3K20, MAPK14, MDM2, NIPBL, NUCKS1, PRAP1, RAD51, RAD51AP1, RAD9A, RAD9B, RHNO1, RHOB, RPL26, SIRT1, SLC6A2, SPIDR, SWI5, TANK, TLK2, TMEM109, TP53, TSPYL5, WRN,
XRCC5, XRCC6, YAP1

Gene list: cellular response to ionizing radiation
Any process that results in a change in state or activity of a cell (in terms of movement, secretion, enzyme production, gene expression, etc.) as a result of a ionizing radiation stimulus. Ionizing radiation is radiation with sufficient energy to remove electrons from atoms and may arise from spontaneous decay of unstable isotopes, resulting in alpha and beta particles and gamma rays. Ionizing radiation also includes X-rays. (Gene Ontology, GO_0071479)
Link: http://amigo.geneontology.org/amigo/term/GO_0071479
